Transcription factor: LMX1A (LIM homeobox transcription factor 1 alpha)
Species: Homo sapiens
Database: ChEA3, ARCHS4 co-expression library
Content: the 300 genes whose expression follows the factor's most closely across public RNA-seq samples

Co-expressed genes (300):
TPBG, MTATP8P2, FOXA2, DMRTA2, RSPO2, ZFHX4, TMSB10, TMSB4XP4, RPL41, TRPM3, MSX1, HMGN2P4, H4C3, HTR2C, OTX2, NME6, RPL9, ARMC10, SDK2, NCALD, NBEAL1, CHCHD3, TMSB15A, HES1, GAP43,
TMSB15B, WLS, ORC6, PBX1, EN2, RPL31, COMMD6, LMX1B, DDC, ZNF490, MSANTD3-TMEFF1, COL4A6, PLEKHA5, MTCO3P12, ARX, PTPRO, EPHB2, UBL5, RPS27, SLIT2, SOX2, FZD3, STMN2, RPL34, CDH2,
DACH1, H3-3A, POU3F4, ANKRD36BP1, UBE2L2, NBPF25P, ACTR3BP2, ZNF503, HERC2P8, HERC2P5, FOXA1, TMEM132C, NREP, PTMA, STMN1, CETN2, WNT3A, CCDC167, MID1, FOXB1, LGI1, CELF4, INSC, MAP6, RPS29,
SYT4, DYNLT2B, SYT13, TUBA1C, BEX3, NR2F1, SPC25, ELOB, AUTS2, SUMO2, TOX3, CDO1, RPL21, PET100, RPL37A, CORIN, COXFA4, LMO4, CBLN1, WNT2B, PGM2L1, MT-ATP8, PEG10, KLF2P2, OR5M3,
RPLP1, ZNF521, NDUFA13, EN1, SAMM50P1, BASP1, APCDD1, RPL36, OTX1, EPHA7, ZNF738, NCAM1, RNF5P1, SPACA6, ACBD7, CSRNP3, NDUFA3, RPL30, CXXC4, COX6C, TCEAL7, GTF2IP1, NECTIN3, RNFT2, PSMD9,
IGDCC3, ADGRL3, SLC51A, RPL7, ZC2HC1A, VANGL2, SRP14, NPAS3, HSP90AA1, CCDC181, RPS14, RPL6, MARCKSL1, FAM229B, SCN3A, CCNI, BEX5, STOX2, OPHN1, COX7A2, SEM1, ABI2, PRTG, ATP5ME, SMIM26,
NR2F2, NHLH2, GDF7, ZBTB8A, MRPL33, ZNF445, SORCS2, FAM161A, SOX21, FGFR2, FIGN, DRAXIN, TMEM256, GPR173, SLC28A2, CTBP2P3, PRAMEF29P, UBE2QL1, NRBF2P4, FAM110D, RND2, TMEM258, EBF3, CCNB3P1, COL4A5,
RPL35A, EIF5AP2, MED15P9, CENPK, CCT6B, KLHDC8B, ATP5MF, ZNF536, ZNRF3, BTBD7P1, SOX4, PCLAF, POU3F1, FERD3L, TCEAL9, ATP5MF-PTCD1, SOBP, BEX4, PSPN, NMNAT1, NDUFS5, IFT22, ZNF554, KIAA0408, MAP2,
SEZ6L2, SNRPD2, RFX4, ELAVL4, CKS2, XKR4, ROMO1, CSTL1, RPS6KA5, ELAVL2, SNURF, TMA7, RPS27L, ATP5MC2, ACYP1, RPL6P2, SULF1, IL18BP, ARL3, TSPY16P, TENM4, KPNA5, FOXP2, LRRIQ1, IGHD1-1,
IGHD1-14, IGHD1-20, IGHD1-26, IGHD1-7, IGHD1OR15-1A, IGHD1OR15-1B, IGHD2-21, IGHD4-11, IGHD4-17, IGHD4-23, IGHD4-4, IGHD4OR15-4A, IGHD4OR15-4B, IGHD5-12, IGHD5-18, IGHD5-24, IGHD5-5, IGHD5OR15-5A, IGHD5OR15-5B, IGHD6-13, IGHD6-19, IGHD6-25, IGHD6-6, IGHD7-27, IGHVIII-22-2,
TRBD1, TRDD1, TRDD2, TRDD3, NMTRS-TGA3-1, TRIM60P10Y, OLFM3, PAK3, ELOCP4, MAP3K13, KRTAP5-14P, IGHD3OR15-3A, IGHD3OR15-3B, ELOCP13, TSPY21P, MGAT4C, YWHAEP2, CNTN6, CSRP2, SKIDA1, ARL6IP1P3, NDUFV3, PITX2, MTND3P3, IGHD2OR15-2A,
IGHD2OR15-2B, UBE2L5, DPCD, KIAA1549, RCN2, RUFY3, MEX3B, FKRP, CHRNA7, RPL13A, RSRC2, ELOCP9, NDUFB3, DPYSL5, CDY8P, ACVR2B, TREH, OR7E94P, SHH, BMP7, TBC1D8B, MTND3P20, ZNF428, DIXDC1, GJC1
